# doxacurium

Organism: Homo sapiens
Source: DrugCentral

Targets (5):
- CHRM2 (cholinergic receptor muscarinic 2): gpcr
- CHRNA1 (cholinergic receptor nicotinic alpha 1 subunit): antagonist; mechanism of action; ion channel
- CHRNA2 (cholinergic receptor nicotinic alpha 2 subunit): ion channel
- CHRNB1 (cholinergic receptor nicotinic beta 1 subunit): antagonist; mechanism of action; ion channel
- CHRND (cholinergic receptor nicotinic delta subunit): antagonist; mechanism of action; ion channel
